MAP3K13
Homo sapiens, miEAA, NPInter mature

microRNAs (4):
hsa-miR-125a-3p hsa-miR-4319 hsa-miR-93-3p hsa-miR-125b-1-3p
